# hematopoietic stem cell differentiation

Organism: Homo sapiens
Source: miEAA, miRPathDB GO Biological process mature

microRNAs (7):
hsa-miR-200a-3p, hsa-miR-223-3p, hsa-miR-27a-3p, hsa-miR-3175, hsa-miR-324-5p, hsa-miR-331-3p, hsa-miR-378a-3p
